succinate-semialdehyde dehydrogenase binding
Rattus norvegicus, Gene Ontology annotations

Binding to succinate-semialdehyde dehydrogenase.

Identifier: GO:0032145
Synonyms: succinic semialdehyde dehydrogenase binding
Parent terms: is a enzyme binding
Aspect: molecular function
Evidence codes: ISO sequence orthology; ISS sequence or structural similarity

Genes annotated directly (1):
- Abat (4-aminobutyrate aminotransferase): enables, ISS; ISO
